Organism: Escherichia coli K-12
Source: Gene Ontology annotations
Aspect: cellular component
Evidence codes: IBA biological aspect of ancestor; IDA direct assay; IEA electronic annotation; NAS non-traceable author statement

Genes annotated directly (34):
- actS (amidase activator): is active in, IBA
- damX: located in, IDA PMID:19684127
- dapE (succinyl-diaminopimelate desuccinylase): located in, IDA PMID:28470834
- dedD: is active in, IBA | located in, IDA PMID:19684127
- dgcN (diguanylate cyclase DgcN): located in, IDA PMID:27507823
- dolP (division and outer membrane stress-associated lipid-binding lipoprotein): located in, IDA PMID:28708841
- drpB: located in, IDA PMID:32900831
- envC (murein hydrolase activator EnvC): located in, IDA PMID:19525345
- ftsA: is active in, IBA | located in, NAS PMID:28419603; IDA PMID:8917533; IEA
- ftsB: located in, NAS PMID:28419603; IEA
- ftsE: located in, IDA PMID:14729705; NAS PMID:28419603
- ftsI (peptidoglycan DD-transpeptidase FtsI): located in, NAS PMID:28419603; IDA PMID:9603865
- ftsK: located in, NAS PMID:28419603
- ftsL: is active in, IBA | located in, IDA PMID:10613870; NAS PMID:28419603; IEA
- ftsN: located in, NAS PMID:28419603; IEA
- ftsP: located in, IDA PMID:19135451; IEA
- ftsQ: is active in, IBA | located in, NAS PMID:28419603; IDA PMID:9829918; IDA PMID:9882666; IEA
- ftsW (peptidoglycan glycosyltransferase FtsW): is active in, IBA | located in, NAS PMID:28419603; IDA PMID:9603865; IEA
- ftsX: is active in, IBA | located in, IDA PMID:14729705; NAS PMID:28419603
- ftsZ: is active in, IBA | located in, NAS PMID:28419603; IDA PMID:9603865; IEA
- mrdB (peptidoglycan glycosyltransferase MrdB): is active in, IBA
- nlpD (murein hydrolase activator NlpD): is active in, IBA | located in, IDA PMID:19525345
- pal (peptidoglycan-associated outer membrane lipoprotein Pal): located in, IDA PMID:17233825
- queE (putative 7-carboxy-7-deazaguanine synthase QueE): located in, IDA PMID:27471053
- tolA (Tol-Pal system protein TolA): located in, IDA PMID:17233825
- tolB (Tol-Pal system periplasmic protein TolB): located in, IDA PMID:17233825
- tolQ (Tol-Pal system protein TolQ): located in, IDA PMID:17233825
- tolR (Tol-Pal system protein TolR): located in, IDA PMID:17233825
- zapA: is active in, IBA | located in, IDA PMID:15630023
- zapB: located in, IDA PMID:18394147
- zapC: located in, IDA PMID:21216995; IDA PMID:21216997
- zapD: is active in, IBA | located in, IDA PMID:22505682
- zapE: is active in, IBA | located in, IDA PMID:24595368
- zipA: is active in, IBA | located in, NAS PMID:28419603; IDA PMID:9008158; IEA

Complexes and other annotated entities (1):
- Divisome complex: located in, NAS PMID:28419603

Further genes annotated to more specific terms (3):
- blr (beta-lactam resistance protein)
- murJ (lipid II flippase MurJ)
- ymgF (division septum component YmgF)

GO term: cell division site
The eventual plane of cell division (also known as cell cleavage or cytokinesis) in a dividing cell. In Eukaryotes, the cleavage apparatus, composed of septin structures and the actomyosin contractile ring, forms along this plane, and the mitotic, or meiotic, spindle is aligned perpendicular to the division plane. In bacteria, the cell division site is generally located at mid-cell and is the site at which the cytoskeletal structure, the Z-ring, assembles.
Identifier: GO:0032153
Synonyms: cell division plane
Parent terms: is a cellular anatomical structure
Child terms with annotated genes: division septum (7)
